TG4-155
Homo sapiens, Probes & Drugs

Targets (4):
- HTR2B (5-hydroxytryptamine receptor 2B): biochemical pActivity 5.58
- MAPT (microtubule associated protein tau): biochemical pActivity 4.7
- LMNA (lamin A/C): biochemical pActivity 4.9
- PTGER2 (prostaglandin E receptor 2): antagonist; biochemical pActivity 8.62
